Organism: Mus musculus
Source: Mouse Genome Informatics, Mammalian Phenotype annotations of single-gene genotypes

Genes whose perturbation gives this phenotype (73):
- Zfp568 (zinc finger protein 568): Zfp568<chato>/Zfp568<chato> PMID:18701545
- Ybx1 (Y box protein 1): Ybx1<tm1Tuch>/Ybx1<tm1Tuch> PMID:17082189
- Grhl2 (grainyhead like transcription factor 2): Grhl2<Gt(E115B04)Wrst>/Grhl2<Gt(E115B04)Wrst> PMID:20978075; Grhl2<Gt(RRU622)Byg>/Grhl2<Gt(RRU622)Byg> PMID:20978075; Grhl2<Gt(AC0205)Wtsi>/Grhl2<+> PMID:21262862; 1 more
- Gatad2a (GATA zinc finger domain containing 2A): Gatad2a<tm1Rnu>/Gatad2a<tm1Rnu> PMID:17565372
- Efna5 (ephrin A5): Efna5<tm1Ddmo>/Efna5<tm1Ddmo> PMID:11089974
- Hus1 (HUS1 checkpoint clamp component): Hus1<tm1Led>/Hus1<tm1Led> PMID:10921903; Hus1<tm1.1Rsw>/Hus1<tm1.1Rsw> PMID:15919177
- Gcm2 (glial cells missing homolog 2): Gcm2<tm1Hoso>/Gcm2<tm1Hoso> PMID:21765423
- Jarid2 (jumonji and AT-rich interaction domain containing 2): Jarid2<jumonji>/Jarid2<jumonji> PMID:10446263
- Rgma (repulsive guidance molecule family member A): Rgma<tm1Arbr>/Rgma<tm1Arbr> PMID:14749425
- Tulp3 (TUB like protein 3): Tulp3<hhkr>/Tulp3<hhkr> PMID:19223390
- Flrt3 (fibronectin leucine rich transmembrane protein 3): Flrt3<tm1Rob>/Flrt3<tm1Rob> PMID:18448090; Flrt3<tm2Kln>/Flrt3<tm2Kln> PMID:19056886
- Ift57 (intraflagellar transport 57): Ift57<tm1Dwni>/Ift57<tm1Dwni> PMID:17027958; Ift57<tm2Dwni>/Ift57<tm2Dwni> PMID:17027958
- Vcl (vinculin): Vcl<tm1Eda>/Vcl<tm1Eda> PMID:9486805; Vcl<tm1.1Whz>/Vcl<tm1.1Whz> PMID:20644727
- Pdgfra (platelet derived growth factor receptor, alpha polypeptide): Pdgfra<tm2Sor>/Pdgfra<tm2Sor> PMID:9226440; Pdgfra<tm1Sor>/Pdgfra<tm1Sor> PMID:9226440
- Mirc20: Mirc20<tm1.1Blel>/Mirc20<tm1.1Blel> PMID:26212322
- Smad5 (SMAD family member 5): Smad5<tm1.1Huy>/Smad5<tm1.1Huy> PMID:14502571
- Fdft1 (farnesyl diphosphate farnesyl transferase 1): Fdft1<tm1Yma>/Fdft1<tm1Yma> PMID:10521476
- Csnk2a1 (casein kinase 2, alpha 1 polypeptide): Csnk2a1<tm1Dcs>/Csnk2a1<tm1Dcs> PMID:17954558
- Lmo4 (LIM domain only 4): Lmo4<tm1.1Gng>/Lmo4<tm1.1Gng> PMID:15691703
- Ovol2 (ovo like zinc finger 2): Ovol2<tm1Xdai>/Ovol2<tm1Xdai> PMID:16423343
- Fzd3 (frizzled class receptor 3): Fzd3<tm1Nat>/Fzd3<tm1Nat> PMID:12351730
- Hes1 (hes family bHLH transcription factor 1): Hes1<tm1Fgu>/Hes1<tm1Fgu> PMID:8543157
- Ptch1 (patched 1): Ptch1<tm1Zim>/Ptch1<+> PMID:9585239
- Lama5 (laminin, alpha 5): Lama5<tm1Jhm>/Lama5<tm1Jhm> PMID:9852162
- Calr (calreticulin): Calr<tm1Star>/Calr<tm1Star> PMID:10739657
- Csk (c-src tyrosine kinase): Csk<tm1Sia>/Csk<tm1Sia> PMID:8513497; Csk<tm1Sor>/Csk<tm1Sor> PMID:7685657; Csk<tm2Sia>/Csk<tm2Sia> PMID:8513497
- Pax2 (paired box 2): Pax2<tm1Pgr>/Pax2<tm1Pgr> PMID:8951055
- Dnmt3b (DNA methyltransferase 3B): Dnmt3b<tm1Enl>/Dnmt3b<tm1Enl> PMID:10555141
- Rpl38 (ribosomal protein L38): Rpl38<Ts>/Rpl38<+> PMID:14779008
- Slc25a32 (solute carrier family 25, member 32): Slc25a32<Gt(IST11480G10)Tigm>/Slc25a32<Gt(IST11480G10)Tigm> PMID:29666258
- Kdm2b (lysine (K)-specific demethylase 2B): Kdm2b<tm1Nobu>/Kdm2b<tm1Nobu> PMID:21220025
- Arhgap35 (Rho GTPase activating protein 35): Arhgap35<tm1Jset>/Arhgap35<tm1Jset> PMID:11044403
- Pax3 (paired box 3): Pax3<Sp-1H>/Pax3<Sp-1H> PMID:7976186
- Unc5b (unc-5 netrin receptor B): Unc5b<tm1Matl>/Unc5b<tm1Matl> PMID:15510105
- Alx1 (ALX homeobox 1): Alx1<em1Jian>/Alx1<em1Jian> PMID:35127681
- Txn2 (thioredoxin 2): Txn2<Gt(OST69169)Lex>/Txn2<Gt(OST69169)Lex> PMID:12529397
- Tsc2 (TSC complex subunit 2): Tsc2<tm1Tno>/Tsc2<tm1Tno> PMID:10096549
- Tmem67 (transmembrane protein 67): Tmem67<tm1Dgen>/Tmem67<tm1Dgen> PMID:23283079
- Rere (arginine glutamic acid dipeptide (RE) repeats): Rere<om>/Rere<om> PMID:14645126
- Trim71 (tripartite motif-containing 71): Trim71<Gt(XA144)Byg>/Trim71<Gt(XA144)Byg> PMID:19098426; Trim71<Gt(H004C06)Wrst>/Trim71<Gt(H004C06)Wrst> PMID:25883935
- Plxnb2 (plexin B2): Plxnb2<tm1Matl>/Plxnb2<tm1Matl> PMID:17409257
- Elp1 (elongator complex protein 1): Elp1<Gt(BGB184)Byg>/Elp1<Gt(BGB184)Byg> PMID:19015235
- Nr6a1 (nuclear receptor subfamily 6, group A, member 1): Nr6a1<tm2Coo>/Nr6a1<tm2Coo> PMID:12381721
- Sp8 (trans-acting transcription factor 8): Sp8<tm1Smb>/Sp8<tm1Smb> PMID:14526104
- Axin1 (axin 1): Axin1<Fu-Tg1>/Axin1<Fu-Tg1> PMID:19204372; Axin1<tm3Cos>/Axin1<tm3Cos> PMID:19204372; Axin1<tm4Cos>/Axin1<tm4Cos> PMID:19204372; 1 more
- Gas2l2 (growth arrest-specific 2 like 2): Gas2l2<tm1a(KOMP)Wtsi>/Gas2l2<tm1a(KOMP)Wtsi>
- Patz1 (POZ (BTB) and AT hook containing zinc finger 1): Patz1<tm1Pchi>/Patz1<tm1Pchi> PMID:22886576
- Tfap2a (transcription factor AP-2, alpha): Tfap2a<tm1Jae>/Tfap2a<tm1Jae> PMID:8622765
- Celsr1 (cadherin, EGF LAG seven-pass G-type receptor 1): Celsr1<Crsh>/Celsr1<Crsh> PMID:12842012; Celsr1<Scy>/Celsr1<Scy> PMID:12842012
- Folr1 (folate receptor alpha): Folr1<tm1Fnn>/Folr1<tm1Fnn> PMID:10508523
- Por (cytochrome p450 oxidoreductase): Por<tm1Cbk>/Por<tm1Cbk> PMID:11742006
- Rtel1 (regulator of telomere elongation helicase 1): Rtel1<tm1Pml>/Rtel1<tm1Pml> PMID:15210109
- Mttp (microsomal triglyceride transfer protein): Mttp<tm1Sgy>/Mttp<tm1Sgy> PMID:9671739
- Pip5k1c (phosphatidylinositol-4-phosphate 5-kinase, type 1 gamma): Pip5k1c<Gt(XD096)Byg>/Pip5k1c<Gt(XD096)Byg> PMID:17609388
- Gldc (glycine decarboxylase): Gldc<Gt(EUCG0001d02)Hmgu>/Gldc<Gt(EUCG0001d02)Hmgu> PMID:25736695
- Bmp2 (bone morphogenetic protein 2): Bmp2<tm1Brd>/Bmp2<tm1Mis> PMID:18769073
- Gli3 (GLI-Kruppel family member GLI3): Gli3<Xt-J>/Gli3<Xt-J> PMID:8387379; Gli3<Xt>/Gli3<Xt> PMID:7976186
- Crebbp (CREB binding protein): Crebbp<tm1Sis>/Crebbp<tm1Sis> PMID:10906457
- Mgat1 (mannoside acetylglucosaminyltransferase 1): Mgat1<tm1Pst>/Mgat1<tm1Pst> PMID:8290590
- Cc2d2a (coiled-coil and C2 domain containing 2A): Cc2d2a<tm1Asw>/Cc2d2a<tm1Asw> PMID:24947469
- Kat2a (K(lysine) acetyltransferase 2A): Kat2a<tm2Roth>/Kat2a<tm2Roth> PMID:17325035
- Zic2 (zinc finger protein of the cerebellum 2): Zic2<Ku>/Zic2<Ku> PMID:14651926
- Emg1 (EMG1 N1-specific pseudouridine methyltransferase): Emg1<tm1.1Btr>/Emg1<tm1.1Btr> PMID:25708872
- Arpc5 (actin related protein 2/3 complex, subunit 5): Arpc5<em1.1Mway>/Arpc5<em1.1Mway> PMID:37382373
- Ccdc160 (coiled-coil domain containing 160): Ccdc160<Gt(179B2)Cmhd>/Y
- Ift46 (intraflagellar transport 46): Ift46<tm1Cnu>/Ift46<tm1Cnu> PMID:25722189
- Tet1 (tet methylcytosine dioxygenase 1): Tet1<tm1Koh>/Tet1<tm1Koh> PMID:28504700
- Adnp (activity-dependent neuroprotective protein): Adnp<tm1Goz>/Adnp<tm1Goz> PMID:12888219
- Amt (aminomethyltransferase): Amt<Gt(OST181110)Lex>/Amt<Gt(OST181110)Lex> PMID:22171071
- Luzp1 (leucine zipper protein 1): Luzp1<tm1Acch>/Luzp1<tm1Acch> PMID:18801334
- Nog (noggin): Nog<tm1Amc>/Nog<tm1Amc> PMID:9585504; Nog<tm1Amc>/Nog<tm1Amc> PMID:16712836; Nog<tm1Amc>/Nog<tm1Amc> PMID:17260385
- Mks1 (MKS transition zone complex subunit 1): Mks1<tm1a(EUCOMM)Wtsi>/Mks1<tm1a(EUCOMM)Wtsi> PMID:23454480
- Arhgef7 (Rho guanine nucleotide exchange factor): Arhgef7<tm1Dprk>/Arhgef7<tm1Dprk> PMID:31402636

Phenotype: incomplete rostral neuropore closure
arrest of the fusion of the cephalic neural folds
Identifier: MP:0000928
Synonyms: incomplete anterior cephalic closure; incomplete cephalic closure; incomplete cranial neural fold fusion; open anterior neuropore
Parent terms: is a abnormal neural tube closure; is a abnormal rostral neuropore morphology
